Organism: Homo sapiens
Source: Gene Ontology annotations
Aspect: molecular function
Evidence codes: IEA electronic annotation

Genes annotated directly (1):
- KYAT3 (kynurenine aminotransferase 3): enables, IEA

GO term: L-aspartate:prephenate transaminase activity
Catalysis of the reaction: L-arogenate + oxaloacetate = prephenate + L-aspartate.
Identifier: GO:0033853
Synonyms: aspartate-prephenate aminotransferase activity
Parent terms: is a amino acid transaminase activity
